Organism: Xenopus laevis
Source: Gene Ontology annotations
Aspect: biological process
Evidence codes: IEA electronic annotation

Genes annotated directly (1):
- ripk1.L (receptor interacting serine/threonine kinase 1 L homeolog): acts upstream of or within, IEA

Further genes annotated to more specific terms (25):
- xiap.L (X-linked inhibitor of apoptosis L homeolog)
- mapk8.L (mitogen-activated protein kinase 8 L homeolog)
- ttc1.S (tetratricopeptide repeat domain 1 S homeolog)
- tlr1.L (toll-like receptor 1 L homeolog)
- tlr6.L (toll like receptor 6 L homeolog)
- slc15a4.L (solute carrier family 15 member 4 L homeolog)
- tifa.S (TRAF-interacting protein with forkhead-associated domain S homeolog)
- acod1lb.L (aconitate decarboxylase 1 like gene b L homeolog)
- tlr5.L (toll like receptor 5 L homeolog)
- traf3.S (TNF receptor associated factor 3 S homeolog)
- ikbke.S (inhibitor of nuclear factor kappa B kinase subunit epsilon S homeolog)
- unc93b1.L (unc-93 homolog B1, TLR signaling regulator L homeolog)
- lats2.L (large tumor suppressor kinase 2 L homeolog)
- tbk1.L (TANK binding kinase 1 L homeolog)
- acod1.L (aconitate decarboxylase 1 L homeolog)
- tlr7.L (toll like receptor 7 L homeolog)
- tlr2.S (toll like receptor 2 S homeolog)
- ikbke.L (inhibitor of nuclear factor kappa B kinase subunit epsilon L homeolog)
- myd88.L (myeloid differentiation primary response 88 L homeolog)
- myd88.S (myeloid differentiation primary response 88 S homeolog)
- lats2.S (large tumor suppressor kinase 2 S homeolog)
- ripk2.L (receptor interacting serine/threonine kinase 2 L homeolog)
- ripk2.S (receptor interacting serine/threonine kinase 2 S homeolog)
- brcc3.L (BRCA1/BRCA2-containing complex subunit 3 L homeolog)
- traf3.L (TNF receptor associated factor 3 L homeolog)

GO term: positive regulation of defense response
Any process that activates or increases the frequency, rate or extent of a defense response.
Identifier: GO:0031349
Synonyms: up regulation of defense response; up-regulation of defense response; upregulation of defense response
Parent terms: is a regulation of defense response; is a positive regulation of response to stimulus
Regulates: positively regulates defense response
Child terms with annotated genes: positive regulation of antimicrobial humoral response (2); positive regulation of innate immune response (22); positive regulation of inflammatory response (1)
